microRNA set: endoplasmic reticulum tubular network membrane organization (GO:1990809)
Species: Homo sapiens
Database: miEAA, GO Annotations indirect mature

microRNAs (183):
hsa-let-7b-5p, hsa-let-7c-5p, hsa-let-7f-5p, hsa-miR-101-3p, hsa-miR-10a-3p, hsa-miR-1208, hsa-miR-1228-5p, hsa-miR-1229-3p, hsa-miR-1247-5p, hsa-miR-1251-5p, hsa-miR-125a-5p, hsa-miR-1262, hsa-miR-1272, hsa-miR-1276, hsa-miR-129-5p, hsa-miR-1291, hsa-miR-130a-3p, hsa-miR-130a-5p, hsa-miR-130b-3p, hsa-miR-132-3p, hsa-miR-1323, hsa-miR-133a-3p, hsa-miR-135a-3p, hsa-miR-138-1-3p, hsa-miR-148a-3p,
hsa-miR-148b-3p, hsa-miR-152-3p, hsa-miR-153-5p, hsa-miR-155-5p, hsa-miR-15a-5p, hsa-miR-15b-5p, hsa-miR-16-2-3p, hsa-miR-16-5p, hsa-miR-183-5p, hsa-miR-186-5p, hsa-miR-187-5p, hsa-miR-1908-5p, hsa-miR-195-3p, hsa-miR-195-5p, hsa-miR-19b-3p, hsa-miR-21-5p, hsa-miR-211-3p, hsa-miR-216b-5p, hsa-miR-218-5p, hsa-miR-219a-2-3p, hsa-miR-221-3p, hsa-miR-222-3p, hsa-miR-23a-3p, hsa-miR-23b-3p, hsa-miR-23c,
hsa-miR-27a-3p, hsa-miR-27b-3p, hsa-miR-301a-3p, hsa-miR-301b-3p, hsa-miR-30a-3p, hsa-miR-30a-5p, hsa-miR-30c-5p, hsa-miR-30d-3p, hsa-miR-30e-3p, hsa-miR-3120-3p, hsa-miR-3126-5p, hsa-miR-3127-5p, hsa-miR-3129-3p, hsa-miR-3143, hsa-miR-3146, hsa-miR-3148, hsa-miR-3150b-3p, hsa-miR-320a-3p, hsa-miR-328-3p, hsa-miR-335-3p, hsa-miR-335-5p, hsa-miR-338-5p, hsa-miR-33a-5p, hsa-miR-34a-3p, hsa-miR-34a-5p,
hsa-miR-3529-3p, hsa-miR-3658, hsa-miR-3666, hsa-miR-3675-3p, hsa-miR-376c-3p, hsa-miR-3942-5p, hsa-miR-423-5p, hsa-miR-424-5p, hsa-miR-4270, hsa-miR-4295, hsa-miR-4311, hsa-miR-4328, hsa-miR-4330, hsa-miR-4426, hsa-miR-4436b-3p, hsa-miR-4441, hsa-miR-4482-3p, hsa-miR-4496, hsa-miR-4510, hsa-miR-4524a-5p, hsa-miR-4524b-5p, hsa-miR-454-3p, hsa-miR-455-3p, hsa-miR-4632-5p, hsa-miR-4643,
hsa-miR-4647, hsa-miR-4662b, hsa-miR-4701-3p, hsa-miR-4703-5p, hsa-miR-4704-3p, hsa-miR-4719, hsa-miR-4784, hsa-miR-4793-3p, hsa-miR-484, hsa-miR-488-5p, hsa-miR-497-5p, hsa-miR-503-5p, hsa-miR-508-5p, hsa-miR-5094, hsa-miR-513a-5p, hsa-miR-513b-5p, hsa-miR-517-5p, hsa-miR-5186, hsa-miR-539-5p, hsa-miR-541-3p, hsa-miR-542-3p, hsa-miR-543, hsa-miR-548o-3p, hsa-miR-548v, hsa-miR-551b-5p,
hsa-miR-5580-3p, hsa-miR-5583-5p, hsa-miR-5586-3p, hsa-miR-5586-5p, hsa-miR-5692a, hsa-miR-570-3p, hsa-miR-577, hsa-miR-583, hsa-miR-593-5p, hsa-miR-605-5p, hsa-miR-6127, hsa-miR-6129, hsa-miR-6130, hsa-miR-6133, hsa-miR-633, hsa-miR-642b-5p, hsa-miR-646, hsa-miR-6499-3p, hsa-miR-6504-3p, hsa-miR-6507-5p, hsa-miR-6512-3p, hsa-miR-6516-5p, hsa-miR-654-5p, hsa-miR-656-3p, hsa-miR-661,
hsa-miR-663a, hsa-miR-6720-5p, hsa-miR-6735-5p, hsa-miR-6736-5p, hsa-miR-6742-3p, hsa-miR-6752-5p, hsa-miR-6754-5p, hsa-miR-6760-5p, hsa-miR-6769a-5p, hsa-miR-6769b-5p, hsa-miR-6775-3p, hsa-miR-6776-5p, hsa-miR-6787-5p, hsa-miR-6834-5p, hsa-miR-6838-5p, hsa-miR-6842-5p, hsa-miR-6849-3p, hsa-miR-6851-3p, hsa-miR-6875-5p, hsa-miR-6878-5p, hsa-miR-6879-5p, hsa-miR-7110-5p, hsa-miR-7158-5p, hsa-miR-7159-3p, hsa-miR-759,
hsa-miR-766-3p, hsa-miR-7703, hsa-miR-7843-5p, hsa-miR-7845-5p, hsa-miR-877-3p, hsa-miR-9-5p, hsa-miR-92a-2-5p, hsa-miR-95-5p
